Phenotype: disorganized pharyngeal EPG
Species: Caenorhabditis elegans
Database: WormBase phenotype annotations
Description: Electropharyngeograms do not show a similar pattern as control animals. C. elegans animals show a repeating regular pattern in which each pump is associated with an excitatory depolarizing wave, often punctuated by brief negative spikes, followed by a plateau phase, and ending with an inhibitory hyperpolarizing wave.
Identifier: WBPhenotype:0001193
Parent terms: is a pharyngeal contraction variant

Genes whose perturbation gives this phenotype (4):
- crn-7 (Cell-death-related nuclease 7): (allele) WBPaper00029366
- exp-2 (BTB domain-containing protein): (allele) WBPaper00029366
- mps-4 (MinK-related peptide, potassium channel accessory subunit protein 4): (allele) WBPaper00029366
- vav-1 (Protein vav;Protein vav-1): (allele) WBPaper00026850
